# circadian sleep/wake cycle, sleep

Organism: Gallus gallus
Source: Gene Ontology annotations
Aspect: biological process
Evidence codes: IEA electronic annotation; ISS sequence or structural similarity

The part of the circadian sleep/wake cycle where the organism is asleep.

Genes annotated directly (1):
- PLN (phospholamban): involved in, ISS; IEA

Identifier: GO:0050802
Parent terms: is a circadian sleep/wake cycle process; is a sleep
